# abnormal mitosis

Organism: Schizosaccharomyces pombe
Source: PomBase single-locus phenotype annotations
Further genes annotated only to more specific terms: 334

A cellular process phenotype in which mitosis is abnormal.

Genes whose perturbation gives this phenotype (5):
- zas1 (transcription regulator Zas1): zas1-ts34 (unknown, Not assayed or wild type, microscopy) PMID:10718196
- ark1 (aurora kinase): ark1-as3 (amino_acid_mutation, Not assayed or wild type, microscopy) PMID:32848252
- top2 (DNA topoisomerase II): top2-250(cs) (unknown, Not assayed or wild type, microscopy) PMID:3040264
- rad21 (mitotic cohesin complex non-SMC subunit Rad21): rad21-RERE (amino_acid_mutation, Not assayed or wild type, microscopy) PMID:11882285
- int6 (translation initiation factor): int6delta (deletion, cell growth assay) PMID:11134033

Identifier: FYPO:0000337
Synonyms: abnormal mitosis during vegetative growth; abnormal mitotic nuclear division; abnormal nuclear division during mitotic cell cycle
Parent terms: is a abnormal cell division during vegetative growth; is a abnormal mitotic cell cycle process
Child terms with annotated genes: abnormal mitotic spindle elongation (44); abnormal mitotic sister chromatid segregation (326); mistimed mitosis (128); abnormal mitosis following normal mitosis (9); cut following normal mitosis (1); abnormal mitotic spindle disassembly (5); coalescence of partially separated nuclei (2); nuclear division in absence of mitotic spindle (2)
